GO term: necroptotic signaling pathway
Species: Canis lupus familiaris
Database: Gene Ontology annotations
Description: The series of molecular signals which triggers the necroptotic death of a cell. The pathway starts with reception of a signal, is characterized by activation of receptor-interacting serine/threonine-protein kinase 1 and/or 3 (RIPK1/3, also called RIP1/3), and ends when the execution phase of necroptosis is triggered.
Identifier: GO:0097527
Synonyms: necroptosis signaling pathway; necroptotic signal transduction
Parent terms: is a signal transduction; part of necroptotic process
Aspect: biological process
Evidence codes: IBA biological aspect of ancestor; IEA electronic annotation; ISS sequence or structural similarity

Genes annotated directly (2):
- RIPK1 (receptor interacting serine/threonine kinase 1): involved in, IBA; IEA
- TNF (tumor necrosis factor): involved in, ISS; IEA

Genes annotated directly: involved in, IEA (4):
FAS, FASLG, TLR3, FADD
